# VRK2

Organism: Homo sapiens
Source: Harmonizome dataset Pathway Commons Protein-Protein Interactions
Set type: interacting protein
Association: protein-protein associations from low-throughput or high-throughput protein-protein interaction data
Measurement: association by data aggregation

vaccinia related kinase 2. This gene encodes a member of the vaccinia-related kinase (VRK) family of serine/threonine protein kinases. The encoded protein acts as an effector of signaling pathways that regulate apoptosis and tumor cell growth. Variants in this gene have been associated with schizophrenia. Alternative splicing results in multiple transcript variants that differ in their subcellular localization and biological activity. [provided by RefSeq, Jan 2014] (NCBI Entrez Gene Database, 7444)

Genes (29):
- BAX (BCL2 associated X, apoptosis regulator)
- RBX1 (ring-box 1)
- LEMD2 (LEM domain nuclear envelope protein 2)
- TP53 (tumor protein p53)
- EMD (emerin)
- MAPK8IP2 (mitogen-activated protein kinase 8 interacting protein 2)
- LNX1 (ligand of numb-protein X 1)
- TMPO (thymopoietin)
- BANF1 (barrier to autointegration nuclear assembly factor 1)
- RAN (RAN, member RAS oncogene family)
- BCL2L1 (BCL2 like 1)
- CDC42 (cell division cycle 42)
- MAP3K7 (mitogen-activated protein kinase kinase kinase 7)
- TAB1 (TGF-beta activated kinase 1 (MAP3K7) binding protein 1)
- NFATC2 (nuclear factor of activated T cells 2)
- TAF1 (TATA-box binding protein associated factor 1)
- MAPK8 (mitogen-activated protein kinase 8)
- TCP1 (t-complex 1)
- LEMD3 (LEM domain containing 3)
- BCL2 (BCL2 apoptosis regulator)
- LMNA (lamin A/C)
- COIL (coilin)
- UBC (ubiquitin C)
- CCT4 (chaperonin containing TCP1 subunit 4)
- MAP2K1 (mitogen-activated protein kinase kinase 1)
- KSR1 (kinase suppressor of ras 1)
- CCT2 (chaperonin containing TCP1 subunit 2)
- MAPK8IP1 (mitogen-activated protein kinase 8 interacting protein 1)
- MAP2K7 (mitogen-activated protein kinase kinase 7)

Link: http://www.ncbi.nlm.nih.gov/gene/7444
